Organism: Rattus norvegicus
Source: Gene Ontology annotations
Aspect: biological process
Evidence codes: ISO sequence orthology

Genes annotated directly (1):
- S100a9 (S100 calcium binding protein A9): acts upstream of or within, ISO

Further genes annotated to more specific terms (4):
- Ar (androgen receptor)
- Nox1 (NADPH oxidase 1)
- Tgfb2 (transforming growth factor, beta 2)
- Tmeff2 (transmembrane protein with EGF-like and two follistatin-like domains 2)

GO term: regulation of integrin biosynthetic process
Any process that modulates the frequency, rate or extent of the chemical reactions and pathways resulting in the formation of integrins.
Identifier: GO:0045113
Synonyms: regulation of integrin anabolism; regulation of integrin biosynthesis; regulation of integrin formation; regulation of integrin synthesis
Parent terms: is a regulation of macromolecule biosynthetic process
Regulates: regulates integrin biosynthetic process
Child terms with annotated genes: negative regulation of integrin biosynthetic process (1); positive regulation of integrin biosynthetic process (3)
